Organism: Danio rerio
Source: Alliance of Genome Resources curated wild-type expression (part 2 of 2)
Aspect: zebrafish anatomy

Genes expressed here, continued:
- sb:cb492: (Segmentation:20-25 somites, RNA in situ); (Segmentation:26+ somites, RNA in situ); 1 more
- fermt1: (Hatching:Long-pec, RNA in situ) PMID:23549420
- lrp5: (Pharyngula:Prim-15, RNA in situ) PMID:28677207; (Pharyngula:Prim-5, RNA in situ) PMID:28677207
- st3gal5: (Pharyngula:Prim-25, RNA in situ)
- lrrc8aa: (Hatching:Long-pec, RNA in situ) PMID:31941702
- qars1: (Pharyngula:Prim-5, RNA in situ) PMID:34872004
- lbx1a: (Pharyngula:Prim-5, RNA in situ) PMID:19216761
- hoxd10a (homeobox D10a): (Hatching:Long-pec, RNA in situ) PMID:10976049; (Pharyngula:Prim-15, RNA in situ) PMID:10518498; 6 more
- pax3a (paired box 3a): (Hatching:Long-pec, RNA in situ) PMID:31287821
- hmgb3b: (Pharyngula:Prim-5, RNA in situ) PMID:20804857
- hoxc9a: (Pharyngula:Prim-15, RNA in situ) PMID:25255084; (Pharyngula:Prim-25, RNA in situ) PMID:25255084
- adarb1a: (Pharyngula:Prim-25, RNA in situ) PMID:24818983
- hoxa11a: (Segmentation:20-25 somites, RNA in situ); (Pharyngula:Prim-15, RNA in situ) PMID:18638469; 3 more
- tbx2a: (Segmentation:20-25 somites, RNA in situ); (Pharyngula:Prim-5, RNA in situ); 3 more
- mustn1a: (Hatching:Long-pec, RNA in situ) PMID:27565701
- hoxc6a: (Segmentation:26+ somites, RNA in situ); (Segmentation:20-25 somites, RNA in situ); 5 more
- sel1l: (Hatching:Long-pec, RNA in situ) PMID:29215726
- dact3a: (Pharyngula:Prim-25, RNA in situ) PMID:25266145
- sema4e: (Hatching:Long-pec, RNA in situ) PMID:9867349
- cct4: (Pharyngula:Prim-5, RNA in situ); (Segmentation:20-25 somites, RNA in situ); 1 more
- barx1: (Pharyngula:Prim-5, RNA in situ) PMID:18590717
- etv5a: (Pharyngula:Prim-5, RNA in situ) PMID:19386268
- fosl1a: (Hatching:Long-pec, RNA in situ) PMID:36077499
- cbx8a: (Hatching:Long-pec, RNA in situ) PMID:32230868
- snai1a: (Pharyngula:Prim-5, RNA in situ); (Segmentation:20-25 somites, RNA in situ); 2 more
- klf4: (Hatching:Long-pec, RNA in situ) PMID:21687630
- dscc1: (Segmentation:20-25 somites, RNA in situ); (Segmentation:26+ somites, RNA in situ); 1 more
- msx1b: (Pharyngula:Prim-5, RNA in situ) PMID:7768177; (Pharyngula:Prim-5, RNA in situ) PMID:24858471
- cavin4b: (Hatching:Long-pec, RNA in situ) PMID:34633413
- dhrs9: (Pharyngula:Prim-5, RNA in situ) PMID:15967793
- prrx1b: (Pharyngula:Prim-25, RNA in situ) PMID:21674688; (Pharyngula:Prim-5, RNA in situ) PMID:21674688; 1 more
- pdzrn3b: (Pharyngula:Prim-15, RNA in situ) PMID:22252497; (Hatching:Long-pec, RNA in situ) PMID:22252497
- alx1: (Pharyngula:Prim-5, RNA in situ) PMID:23059813
- tenm3 (teneurin transmembrane protein 3): (Pharyngula:Prim-5, RNA in situ); (Segmentation:26+ somites, RNA in situ); 1 more
- pcna: (Hatching:Long-pec, RNA in situ) PMID:21620798
- txndc12: (Pharyngula:Prim-5, RNA in situ) PMID:30359749
- cbx8b: (Hatching:Long-pec, RNA in situ) PMID:32230868
- sumo2b: (Hatching:Long-pec, RNA in situ) PMID:19704416
- sp9: (Pharyngula:Prim-5, RNA in situ) PMID:16221725; (Pharyngula:Prim-15, RNA in situ) PMID:16501170
- and1: (Hatching:Long-pec, RNA in situ) PMID:20574421; (Pharyngula:Prim-25, RNA in situ) PMID:20574421
- col6a1: (Pharyngula:Prim-5, RNA in situ) PMID:31882701
- ephb4a (eph receptor B4a): (Segmentation:20-25 somites, RNA in situ); (Pharyngula:Prim-5, RNA in situ); 1 more
- ppm1g: (Segmentation:20-25 somites, RNA in situ); (Segmentation:26+ somites, RNA in situ); 1 more
- lef1 (lymphoid enhancer binding factor 1): (Pharyngula:Prim-5, RNA in situ) PMID:18065431; (Pharyngula:Prim-5, RNA in situ) PMID:24206846; 1 more
- cdh11: (Pharyngula:High-pec, RNA in situ) PMID:14648850; (Pharyngula:Prim-5, RNA in situ) PMID:14648850
- col4a6: (Hatching:Long-pec, RNA in situ) PMID:41092388
- tmem230a: (Hatching:Long-pec, RNA in situ) PMID:28542953
- pdcd11 (programmed cell death 11): (Segmentation:20-25 somites, RNA in situ); (Pharyngula:Prim-5, RNA in situ); 1 more
- msx2b: (Hatching:Long-pec, RNA in situ) PMID:7768177; (Segmentation:26+ somites, RNA in situ); 2 more
- nolc1: (Hatching:Long-pec, RNA in situ) PMID:22295061
- en1a: (Pharyngula:Prim-5, RNA in situ) PMID:16221725; (Pharyngula:Prim-25, RNA in situ) PMID:9609821; 3 more
- runx2b: (Pharyngula:Prim-25, RNA in situ) PMID:24858471
- vegfd: (Hatching:Long-pec, RNA in situ) PMID:24903752
- tbx2b: (Pharyngula:High-pec, RNA in situ) PMID:10664151; (Segmentation:26+ somites, RNA in situ); 4 more
- tbx3a: (Hatching:Long-pec, RNA in situ) PMID:10072792; (Pharyngula:Prim-25, RNA in situ) PMID:10072792; 1 more
- hoxa9a: (Pharyngula:Prim-5, RNA in situ) PMID:18638469; (Pharyngula:Prim-25, RNA in situ) PMID:25255084; 2 more
- msx1a (muscle segment homeobox 1a): (Pharyngula:Prim-5, RNA in situ); (Segmentation:20-25 somites, RNA in situ); 1 more
- ddt (D-dopachrome tautomerase): (Pharyngula:Prim-25, RNA in situ) PMID:22210003; (Hatching:Long-pec, RNA in situ) PMID:22210003
- cbx2: (Hatching:Long-pec, RNA in situ) PMID:32230868
- klf2a: (Pharyngula:Prim-25, RNA in situ) PMID:26506092; (Hatching:Long-pec, RNA in situ) PMID:26506092
- prrx1a: (Segmentation:20-25 somites, RNA in situ); (Hatching:Long-pec, RNA in situ) PMID:21674688; 4 more
- etv5b: (Pharyngula:Prim-15, RNA in situ) PMID:25197636; (Segmentation:26+ somites, RNA in situ); 9 more
- tma7: (Segmentation:26+ somites, RNA in situ); (Pharyngula:Prim-5, RNA in situ); 1 more
- hoxa10b: (Pharyngula:Prim-15, RNA in situ) PMID:18638469; (Pharyngula:Prim-15, RNA in situ) PMID:25255084; 7 more
- ccl33.2: (Hatching:Long-pec, RNA in situ) PMID:29760055
- tp53: (Pharyngula:Prim-25, RNA in situ) PMID:26225764
- bicd2b: (Hatching:Long-pec, RNA in situ) PMID:36068540
- mdfi: (Segmentation:26+ somites, RNA in situ); (Pharyngula:Prim-5, RNA in situ); 1 more
- lgr6: (Hatching:Long-pec, RNA in situ) PMID:21570488
- wu:fq19e02: (Pharyngula:Prim-5, RNA in situ)
- gli3: (Pharyngula:Prim-15, RNA in situ) PMID:25255084; (Hatching:Long-pec, RNA in situ) PMID:20574421; 1 more
- ndrg2: (Hatching:Long-pec, RNA in situ) PMID:34665878
- farsa: (Pharyngula:Prim-5, RNA in situ) PMID:34872004
- lgr4: (Hatching:Long-pec, RNA in situ) PMID:21570488
- timm10: (Segmentation:20-25 somites, RNA in situ); (Segmentation:26+ somites, RNA in situ); 1 more
- iqgap3: (Hatching:Long-pec, RNA in situ) PMID:26286209
- rars1 (arginyl-tRNA synthetase 1): (Pharyngula:Prim-5, RNA in situ) PMID:34872004
- twist3: (Pharyngula:Prim-5, RNA in situ) PMID:17685477
- hmgb2a: (Hatching:Long-pec, RNA in situ) PMID:20804857
- il17rd (interleukin 17 receptor D): (Segmentation:20-25 somites, RNA in situ); (Pharyngula:Prim-5, RNA in situ); 1 more
- fignl2: (Pharyngula:Prim-5, RNA in situ) PMID:33069857
- mir27a: (Pharyngula:Prim-5, RNA in situ) PMID:28625871; (Pharyngula:Prim-15, RNA in situ) PMID:28625871
- cbx6b: (Hatching:Long-pec, RNA in situ) PMID:32230868
- ddx21: (Pharyngula:Prim-5, RNA in situ); (Segmentation:20-25 somites, RNA in situ); 1 more
- irx3a: (Pharyngula:Prim-25, RNA in situ) PMID:20408909
- hs3st3b1b (heparan sulfate-glucosamine 3-sulfotransferase 3B1b): (Pharyngula:Prim-5, RNA in situ) PMID:26436547; (Pharyngula:Prim-5, RNA in situ) PMID:17075882
- mych: (Pharyngula:Prim-5, RNA in situ) PMID:17553562
- clic5b: (Hatching:Long-pec, RNA in situ) PMID:37848494
- iars1: (Pharyngula:Prim-5, RNA in situ) PMID:34872004
- fgf8a: (Pharyngula:Prim-15, RNA in situ) PMID:12810598
- prdm16: (Pharyngula:Prim-5, RNA in situ) PMID:18231586
- rpz: (Pharyngula:Prim-5, RNA in situ) PMID:19632218
- fgf24: (Segmentation:20-25 somites, RNA in situ); (Segmentation:26+ somites, RNA in situ); 16 more
- apoeb: (Pharyngula:Prim-15, RNA in situ) PMID:10090147
- fkbp10b: (Hatching:Long-pec, RNA in situ) PMID:26110643
- stmn1a: (Segmentation:20-25 somites, RNA in situ); (Pharyngula:Prim-5, RNA in situ); 1 more
- sall1a: (Pharyngula:Prim-5, RNA in situ) PMID:16501170; (Pharyngula:Prim-5, RNA in situ); 2 more
- wnt16: (Hatching:Long-pec, RNA in situ) PMID:34206401
- dusp6: (Pharyngula:Prim-5, RNA in situ) PMID:16221725; (Pharyngula:Prim-5, RNA in situ) PMID:22619390; 2 more
- aars1: (Pharyngula:Prim-5, RNA in situ) PMID:34872004
- fgf17: (Pharyngula:Prim-5, RNA in situ); (Segmentation:20-25 somites, RNA in situ); 1 more
- bysl: (Pharyngula:Prim-5, RNA in situ); (Segmentation:20-25 somites, RNA in situ); 1 more
- slc26a2: (Pharyngula:Prim-5, RNA in situ) PMID:26375458
- auts2a: (Pharyngula:Prim-5, RNA in situ) PMID:28626003
- kics2: (Hatching:Long-pec, RNA in situ) PMID:39824192
- gli2a: (Pharyngula:Prim-25, RNA in situ) PMID:12620981
- wnt5b: (Pharyngula:Prim-5, RNA in situ)
- ddx46: (Hatching:Long-pec, RNA in situ) PMID:22442707
- ctps1a: (Segmentation:26+ somites, RNA in situ); (Pharyngula:Prim-5, RNA in situ); 1 more
- cbx6a: (Hatching:Long-pec, RNA in situ) PMID:32230868
- grk4: (Hatching:Long-pec, RNA in situ) PMID:36810260
- atoh8: (Hatching:Long-pec, RNA in situ) PMID:40152384
- cyp1a: (Segmentation:20-25 somites, RNA in situ); (Segmentation:26+ somites, RNA in situ); 1 more
- ids: (Hatching:Long-pec, RNA in situ) PMID:19761845
- sv2: (Pharyngula:Prim-5, RNA in situ)
- wwp2: (Hatching:Long-pec, RNA in situ) PMID:21288128
- eed (embryonic ectoderm development): (Hatching:Long-pec, RNA in situ) PMID:34831364
- wars1: (Pharyngula:Prim-5, RNA in situ) PMID:34872004
- sall4: (Segmentation:20-25 somites, RNA in situ); (Segmentation:26+ somites, RNA in situ); 2 more
- si:dkey-204f11.66p: (Segmentation:26+ somites, RNA in situ); (Pharyngula:Prim-5, RNA in situ); 1 more
- hoxa13a: (Pharyngula:Prim-5, RNA in situ) PMID:19222565; (Pharyngula:High-pec, RNA in situ) PMID:19222565; 3 more
- mir1-1: (Pharyngula:Prim-5, RNA in situ) PMID:33680101
- bambib: (Pharyngula:Prim-5, RNA in situ); (Segmentation:26+ somites, RNA in situ); 1 more
- ndrg4: (Hatching:Long-pec, RNA in situ) PMID:34665878; (Pharyngula:Prim-5, RNA in situ) PMID:34665878
- agr1: (Hatching:Long-pec, RNA in situ) PMID:25630240
- id1: (Pharyngula:Prim-5, RNA in situ); (Hatching:Long-pec, RNA in situ) PMID:28397687
- cd74a: (Pharyngula:Prim-25, RNA in situ) PMID:22210003; (Hatching:Long-pec, RNA in situ) PMID:22210003
- hs3st3b1a: (Pharyngula:Prim-5, RNA in situ) PMID:17075882
- mb: (Hatching:Long-pec, RNA in situ) PMID:19378255
- kcnmb3: (Hatching:Long-pec, RNA in situ) PMID:33728688
- fgfr1a: (Hatching:Long-pec, RNA in situ) PMID:20950450; (Pharyngula:Prim-25, RNA in situ) PMID:20950450
- synpo2lb: (Hatching:Long-pec, RNA in situ) PMID:20215401
- hes1: (Segmentation:20-25 somites, RNA in situ); (Segmentation:26+ somites, RNA in situ); 1 more
- sb:cb101: (Pharyngula:Prim-15, RNA in situ); (Pharyngula:Prim-25, RNA in situ)
- rerea: (Pharyngula:Prim-5, RNA in situ) PMID:17576618; (Pharyngula:Prim-15, RNA in situ) PMID:17576618
- mgaa: (Hatching:Long-pec, RNA in situ) PMID:20044811
- robo3: (Pharyngula:Prim-15, RNA in situ) PMID:16129585; (Pharyngula:Prim-5, RNA in situ) PMID:16129585; 3 more
- waslb: (Hatching:Long-pec, RNA in situ) PMID:33545089
- hoxd9a: (Pharyngula:Prim-15, RNA in situ) PMID:22619390; (Pharyngula:Prim-15, RNA in situ) PMID:25255084; 4 more
- lats2: (Pharyngula:Prim-5, RNA in situ) PMID:19842174
- tbx5a: (Pharyngula:Prim-25, RNA in situ) PMID:22619390; (Pharyngula:Prim-25, RNA in situ) PMID:11688558; 36 more
- st3gal2: (Pharyngula:Prim-25, RNA in situ) PMID:25534026
- idh2: (Pharyngula:Prim-25, RNA in situ) PMID:25778530
- pitx3: (Pharyngula:Prim-5, RNA in situ) PMID:15804565
- ppan: (Pharyngula:Prim-5, RNA in situ); (Segmentation:20-25 somites, RNA in situ); 1 more
- rab11ba: (Pharyngula:Prim-5, RNA in situ) PMID:31884948
- hoxc4a: (Pharyngula:Prim-15, RNA in situ) PMID:25255084; (Segmentation:26+ somites, RNA in situ); 3 more
- dnmt3aa: (Hatching:Long-pec, RNA in situ) PMID:24509247
- mki67: (Segmentation:20-25 somites, RNA in situ); (Pharyngula:Prim-5, RNA in situ); 1 more
- flot1b: (Pharyngula:Prim-15, RNA in situ) PMID:15690489
- jam2b: (Pharyngula:Prim-5, RNA in situ) PMID:26370768
- cbx7a: (Hatching:Long-pec, RNA in situ) PMID:32230868
- khdrbs1a: (Pharyngula:Prim-5, RNA in situ); (Pharyngula:Prim-5, RNA in situ) PMID:29354154
- pprc1: (Pharyngula:Prim-5, RNA in situ); (Segmentation:20-25 somites, RNA in situ); 1 more
- dlx5a: (Segmentation:26+ somites, RNA in situ); (Hatching:Long-pec, RNA in situ) PMID:34293450; 3 more
- myca (MYC proto-oncogene, bHLH transcription factor a): (Pharyngula:Prim-5, RNA in situ) PMID:17553562
- irx5b: (Pharyngula:Prim-25, RNA in situ) PMID:20408909; (Pharyngula:Prim-5, RNA in situ) PMID:16217788
- anp32b (acidic nuclear phosphoprotein 32 family member B): (Segmentation:20-25 somites, RNA in situ); (Segmentation:26+ somites, RNA in situ); 1 more
- hoxc8a: (Pharyngula:Prim-25, RNA in situ) PMID:25255084; (Pharyngula:Prim-5, RNA in situ); 3 more
- wu:fb19a03: (Pharyngula:Prim-5, RNA in situ)
- hmga2: (Segmentation:20-25 somites, RNA in situ); (Pharyngula:Prim-5, RNA in situ); 1 more
- foxp1b: (Pharyngula:Prim-5, RNA in situ) PMID:17876603
- lmo4la: (Segmentation:20-25 somites, RNA in situ); (Segmentation:26+ somites, RNA in situ); 1 more
- bmp2a: (Segmentation:26+ somites, RNA in situ); (Pharyngula:Prim-5, RNA in situ); 3 more
- kirrel1a: (Pharyngula:Prim-5, RNA in situ); (Segmentation:20-25 somites, RNA in situ); 1 more
- cbx7b: (Hatching:Long-pec, RNA in situ) PMID:32230868
- pwp2h: (Segmentation:26+ somites, RNA in situ); (Pharyngula:Prim-5, RNA in situ); 2 more
- kcnma1a: (Hatching:Long-pec, RNA in situ) PMID:33728688
- ube2ib: (Hatching:Long-pec, RNA in situ) PMID:19704416
- kars1: (Pharyngula:Prim-5, RNA in situ); (Hatching:Long-pec, RNA in situ) PMID:34172899; 2 more
- pxnb: (Hatching:Long-pec, RNA in situ) PMID:27806088
- irx5a: (Hatching:Long-pec, RNA in situ) PMID:20408909; (Pharyngula:Prim-25, RNA in situ) PMID:20408909
- pinx1: (Segmentation:26+ somites, RNA in situ); (Segmentation:20-25 somites, RNA in situ); 1 more
- nop2: (Pharyngula:Prim-5, RNA in situ); (Segmentation:20-25 somites, RNA in situ); 1 more
- osr1: (Hatching:Long-pec, RNA in situ) PMID:22129829
- hoxd3a: (Pharyngula:Prim-25, RNA in situ) PMID:25255084; (Pharyngula:Prim-15, RNA in situ) PMID:25255084
- bmp2b: (Pharyngula:Prim-15, RNA in situ) PMID:16790478; (Segmentation:26+ somites, RNA in situ); 4 more
- dync2li1: (Pharyngula:Prim-5, RNA in situ); (Segmentation:26+ somites, RNA in situ); 1 more
- aldh1a2: (Pharyngula:Prim-5, RNA in situ) PMID:15623803; (Pharyngula:Prim-5, RNA in situ) PMID:15680360; 5 more
- id:ibd5122: (Pharyngula:Prim-5, RNA in situ)
- grem1a: (Pharyngula:Prim-5, RNA in situ) PMID:15749084
- igfbp5b: (Pharyngula:Prim-5, RNA in situ); (Segmentation:26+ somites, RNA in situ); 1 more
- atp1b1a: (Hatching:Long-pec, RNA in situ) PMID:27240166

Further genes annotated to more specific terms (60):
- angptl6 (angiopoietin like 6)
- angptl7 (angiopoietin like 7)
- arhgap29b (Rho GTPase activating protein 29b)
- arl4ca (ARF like GTPase 4Ca)
- bambia (BMP and activin membrane bound inhibitor a)
- bgnb (biglycan b)
- bmp16 (bone morphogenetic protein 16)
- capns1a (calpain, small subunit 1 a)
- chsy1 (chondroitin sulfate synthase 1)
- col14a1a (collagen, type XIV, alpha 1a)
- col2a1b (collagen, type II, alpha 1b)
- coro2aa (coronin 2Aa)
- dhrs3a (dehydrogenase/reductase 3a)
- dlx4b (distal-less homeobox 4b)
- ecm2 (extracellular matrix protein 2, female organ and adipocyte specific)
- emilin2a (elastin microfibril interfacer 2a)
- epcam (epithelial cell adhesion molecule)
- eya1 (EYA transcriptional coactivator and phosphatase 1)
- fgf16 (fibroblast growth factor 16)
- fibinb (fin bud initiation factor b)
- fras1 (Fraser extracellular matrix complex subunit 1)
- frem1a (Fras1 related extracellular matrix 1a)
- frem2a (FRAS1 related extracellular matrix 2a)
- fstl1a (follistatin like 1a)
- gdf6a (growth differentiation factor 6a)
- gja1b (gap junction protein alpha 1b)
- gpd2 (glycerol-3-phosphate dehydrogenase 2 (mitochondrial))
- grna (granulin a)
- grnb (granulin b)
- hapln3 (hyaluronan and proteoglycan link protein 3)
- hgd (homogentisate 1,2-dioxygenase)
- hoxb5b (homeobox B5b)
- im:7150988 (im:7150988)
- krt99 (keratin 99)
- lama5 (laminin subunit alpha 5)
- lamb1a (laminin subunit beta 1a)
- ldlrap1a (low density lipoprotein receptor adaptor protein 1a)
- lhfpl6 (LHFPL tetraspan subfamily member 6)
- megf6a (multiple EGF-like-domains 6a)
- megf6b (multiple EGF-like-domains 6b)
- msx2a (muscle segment homeobox 2a)
- mxra5b (matrix-remodelling associated 5b)
- nid2a (nidogen 2a (osteonidogen))
- ogna (osteoglycin, paralog a)
- papss2b (3'-phosphoadenosine 5'-phosphosulfate synthase 2b)
- plekhh1 (pleckstrin homology, MyTH4 and FERM domain containing H1)
- sb:cb653 (sb:cb653)
- sb:cb846 (sb:cb846)
- selenof (selenoprotein F)
- shox2 (shox homeobox 2)
- sparc (secreted protein, acidic, cysteine-rich (osteonectin))
- spint1a (serine peptidase inhibitor, Kunitz type 1 a)
- tbx15 (T-box transcription factor 15)
- tfap2a (transcription factor AP-2 alpha)
- unc5b (unc-5 netrin receptor B)
- vaspb (vasodilator stimulated phosphoprotein b)
- vcana (versican a)
- zgc:66479 (zgc:66479)
- zic2a (zic family member 2 (odd-paired homolog, Drosophila), a)
- zic5 (Zic family zinc finger 5)

Structure: pectoral fin bud
Fin bud that develops into the pectoral fin.
Identifier: ZFA:0000141
Synonyms: pectoral fin buds
Parent terms: is a anatomical entity; is a fin bud
Child terms with annotated genes: apical ectodermal ridge pectoral fin bud (61); mesoderm pectoral fin bud (12); fin fold pectoral fin bud (67)
